Term: mal de Meleda
Species: Homo sapiens
Database: DISEASES (Jensen lab), knowledge channel; confidence from 1 to 5
Description: A palmoplantar keratosis characterized by autosomal recessive inheritance of symmetric palmoplantar hyperkeratosis that progressively extends to the dorsal surfaces of hands and feet and ichthyotic changes elsewhere that has material basis in homozygous mutation in the SLURP1 gene on chromosome 8q24.
Identifier: DOID:0060862
Synonyms: ACROERYTHROKERATODERMA; hereditary palmoplantar keratoderma, Gamborg-Nielsen type; keratosis palmoplantaris transgrediens of Siemens; MDM; Meleda disease; palmoplantar keratoderma, Gamborg-Nielsen type
Parent terms: is a autosomal recessive disease; is a palmoplantar keratosis

Genes annotated directly (1):
- SLURP1 (secreted LY6/PLAUR domain containing 1): confidence 5, MedlinePlus
